Gene set: KRT20
Species: Homo sapiens
Database: Harmonizome dataset Pathway Commons Protein-Protein Interactions
Description: keratin 20, type I. The protein encoded by this gene is a member of the keratin family. The keratins are intermediate filament proteins responsible for the structural integrity of epithelial cells and are subdivided into cytokeratins and hair keratins. The type I cytokeratins consist of acidic proteins which are arranged in pairs of heterotypic keratin chains. This cytokeratin is a major cellular protein of mature enterocytes and goblet cells and is specifically expressed in the gastric and intestinal mucosa. The type I cytokeratin genes are clustered in a region of chromosome 17q12-q21. [provided by RefSeq, Jul 2008] (NCBI Entrez Gene Database, 54474)
Link: http://www.ncbi.nlm.nih.gov/gene/54474
Set type: interacting protein
Association: protein-protein associations from low-throughput or high-throughput protein-protein interaction data
Measurement: association by data aggregation

Genes (19):
- ABI2 (abl interactor 2)
- AMOTL2 (angiomotin like 2)
- ANKRD36BP1 (ankyrin repeat domain 36B pseudogene 1)
- BBLN (bublin coiled coil protein)
- CCDC85B (coiled-coil domain containing 85B)
- COASY (Coenzyme A synthase)
- EIF4E2 (eukaryotic translation initiation factor 4E family member 2)
- EXOC8 (exocyst complex component 8)
- FXR2 (FMR1 autosomal homolog 2)
- KRT15 (keratin 15)
- MAPKAPK2 (MAPK activated protein kinase 2)
- PLEKHA5 (pleckstrin homology domain containing A5)
- PRC1 (protein regulator of cytokinesis 1)
- PRKCA (protein kinase C alpha)
- TFIP11 (tuftelin interacting protein 11)
- UBC (ubiquitin C)
- VIM (vimentin)
- ZC2HC1C (zinc finger C2HC-type containing 1C)
- ZC3H14 (zinc finger CCCH-type containing 14)
